NONHSAG027589
Homo sapiens, miEAA, NPInter mature

microRNAs (4):
hsa-miR-342-3p, hsa-miR-431-5p, hsa-miR-6884-5p, hsa-miR-485-3p
